# Neuroendocrine cells, Prostate

Organism: Homo sapiens
Source: singleCellBase
Tissue: Prostate

Markers, PMID 30566875 (6):
PSCA, SCGB3A1, CHGA, LY6D, CHGB, SCG2

Markers, PMID 31094703 (1):
- CHGA (chromogranin A)

Markers, PMID 33032611 (1):
- NTM (neurotrimin)

Papers: A Cellular Anatomy of the Normal Adult Human Prostate and Prostatic Urethra | Genomic analysis of benign prostatic hyperplasia implicates cellular re-landscaping in disease pathogenesis | Identification of a distinct luminal subgroup diagnosing and stratifying early stage prostate cancer by tissue-based single-cell RNA sequencing
